Organism: Homo sapiens
Source: CellMarker 2.0
Tissue: Undefined
Condition: Prostate Cancer

Marker genes (1):
- AMACR (alpha-methylacyl-CoA racemase): experiment (PMID 25031776)

Cell type: Paneth cell, Undefined, Prostate Cancer
Cell Ontology: CL:0000510
Papers: Paneth cell-like change in benign prostate can account for P504S (AMACR) reactivity. International journal of clinical and experimental pathology 2014 (PMID 25031776)
